# negative regulation of vascular associated smooth muscle cell migration (GO:1904753)

Organism: Rattus norvegicus
Source: miEAA, GO Annotations mature

microRNAs (2):
- rno-miR-182
- rno-miR-322-5p
